sphingolipid biosynthetic process
Candida albicans SC5314, Gene Ontology annotations

The chemical reactions and pathways resulting in the formation of sphingolipids, any of a class of lipids containing the long-chain amine diol sphingosine or a closely related base (a sphingoid).

Identifier: GO:0030148
Synonyms: sphingolipid anabolism; sphingolipid biosynthesis; sphingolipid formation; sphingolipid synthesis
Parent terms: is a sphingolipid metabolic process; is a lipid biosynthetic process
Child terms with annotated genes: glycosphingolipid biosynthetic process (8); ceramide biosynthetic process (9); sphingoid biosynthetic process (6)
Aspect: biological process
Evidence codes: IBA biological aspect of ancestor; IEA electronic annotation; IMP mutant phenotype

Genes annotated directly (6):
- KSR1 (3-dehydrosphinganine reductase): acts upstream of or within, IMP PMID:16431155 | involved in, IBA
- DES1 (Des1p): acts upstream of or within, IEA
- FEN12 (fatty acid elongase): acts upstream of or within, IMP PMID:28079132 | involved in, IBA
- SUR2 (sphingosine hydroxylase): acts upstream of or within, IEA
- FEN1 (fatty acid elongase): acts upstream of or within, IMP PMID:28079132 | involved in, IBA
- MIT1 (mannosylinositol phosphorylceramide synthase catalytic subunit): acts upstream of or within, IMP PMID:15347680

Genes annotated directly: involved in, IBA (7):
CAALFM_C703040WA, AUR1, CAALFM_C703050WA, IPT1, ORM1, CAALFM_CR05140WA, CAALFM_C305280CA

Further genes annotated to more specific terms (13):
BMT5, BMT6, CAALFM_C401090CA, CAALFM_CR08640CA, HSX11, LAC1, LAG1, LCB2, LCB4, MTS1, RHD1, SLD1, YDC1
